phosphatidylinositol-3,5-bisphosphate binding
Schizosaccharomyces pombe, Gene Ontology annotations

Binding to phosphatidylinositol-3,5-bisphosphate, a derivative of phosphatidylinositol in which the inositol ring is phosphorylated at the 3' and 5' positions.

Identifier: GO:0080025
Synonyms: PtdIns(3,5)P2 binding
Parent terms: is a phosphatidylinositol phosphate binding; is a phosphatidylinositol bisphosphate binding
Aspect: molecular function
Evidence codes: IBA biological aspect of ancestor

Genes annotated directly (3):
- atg1802 (phosphatidylinositol-3,5-bisphosphate binding protein Atg1802): enables, IBA
- atg1801 (WD repeat-containing protein Atg1801): enables, IBA
- atg1803 (WD repeat-containing protein Atg1803): enables, IBA
